# mRNA 5'-cap (guanine-N7-)-methyltransferase activity

Organism: Xenopus tropicalis
Source: Gene Ontology annotations
Aspect: molecular function
Evidence codes: IBA biological aspect of ancestor; IEA electronic annotation; ISS sequence or structural similarity

Catalysis of the reaction: S-adenosyl-L-methionine + G(5')pppR-RNA = S-adenosyl-L-homocysteine + m7G(5')pppR-RNA. m7G(5')pppR-RNA is mRNA containing an N7-methylguanine cap; R may be guanosine or adenosine.

Genes annotated directly (1):
- rnmt (RNA (guanine-7-) methyltransferase): enables, IEA; ISS; IBA

Identifier: GO:0004482
Parent terms: is a N-methyltransferase activity; is a mRNA methyltransferase activity
